Kinome_3359
Homo sapiens, DSigDB

Evidence: kinase inhibitor profiling, Roche panel

Targets (2):
- GSK3A (glycogen synthase kinase 3 alpha): Ki 3.98107 nM
- GSK3B (glycogen synthase kinase 3 beta): Ki 3.16228 nM
